microRNA set: NONHSAG007406
Species: Homo sapiens
Database: miEAA, NPInter mature

microRNAs (8):
- hsa-miR-103a-2-5p
- hsa-miR-136-3p
- hsa-miR-139-3p
- hsa-miR-296-3p
- hsa-miR-29a-5p
- hsa-miR-29b-2-5p
- hsa-miR-744-3p
- hsa-miR-874-3p
